# Multiple pterygium syndrome lethal type

Organism: Homo sapiens
Source: Enrichr library Rare Diseases AutoRIF ARCHS4 Predictions
Set type: genes associated with a disease
Resource: https://amp.pharm.mssm.edu/geneshot/

Genes (200):
ABLIM2 ABRA AC013461.1 ACTA1 ACTN2 ACTN3 ADPRHL1 ADSS1 AGL ALPK3 AMPD1 ANKRD2 ANKRD23 APOBEC2 ART1 ART3 ASB10 ASB11 ASB15 ASB2 ASB5 ATP1B4 ATP2A1 BIN1 C10orf71
CA3 CACNA1S CACNB1 CACNG1 CALML6 CAND2 CAP2 CASQ1 CASQ2 CAV3 CAVIN4 CDH15 CFL2 CH17-472G23.4 CHRND CHRNG CKM CKMT2 CLCN1 CLIC5 CMYA5 COQ8A CORO6 COX6A2 CSRP3
CYB5R1 DCAF6 DES DHRS7C DUSP13B DUSP29 ENO3 FBP2 FBXO40 FHL1 FHL3 FITM1 FXYD1 FYCO1 GAMT GYS1 HHATL HJV HRC HSPB2 HSPB2-C11orf52 HSPB3 HSPB6 HSPB8 ITGA7
ITGB1BP2 JPH1 JPH2 KBTBD12 KCNJ12 KLHL30 KLHL31 KLHL38 KLHL40 KLHL41 LDB3 LMOD2 LRRC14B LRRC2 LRRC20 LRRC39 MAMSTR MB MSS51 MYADML2 MYBPC1 MYBPC2 MYBPH MYF6 MYH1
MYH2 MYH7 MYH8 MYL1 MYL11 MYL3 MYLK2 MYO18A MYO18B MYOG MYOM1 MYOM2 MYOM3 MYOT MYOZ1 MYOZ2 MYOZ3 MYPN NEB NEXN NRAP NT5C1A OBSCN PACSIN3 PDE4DIP
PDLIM3 PEBP4 PERM1 PFKFB1 PFKM PGAM2 PGM1 PLPP7 POPDC3 PPDPFL PPP1R3A PPP1R3C PRKAG3 PROB1 PTP4A3 PYGM RAPSN RBM24 RP11-451G4.2 RP11-766F14.2 RPL3L RPL7P3 RTN2 RYR1 SCN4A
SEMA6C SGCA SGCG SH3BGR SHISA4 SLC25A4 SLN SMCO1 SMPX SMTNL1 SMTNL2 SMYD1 SNTA1 SPEG SRL SRPK3 STAC3 STYXL2 SVIL SYNM SYNPO SYNPO2L SYPL2 TACC2 TBX15
TCAP TCEA3 TMEM38A TMEM52 TMOD4 TNNC1 TNNC2 TNNI1 TNNI2 TNNT1 TNNT3 TPM2 TRDN TRIM54 TRIM63 TTN TXLNB UCP3 UNC45B USP13 VGLL2 XIRP1 XIRP2 YIPF7 ZBTB47
